Organism: Gallus gallus
Source: Gene Ontology annotations
Aspect: biological process
Evidence codes: IDA direct assay; IEA electronic annotation; ISS sequence or structural similarity

Genes annotated directly (2):
- CAPN3 (calpain 3): involved in, IEA; ISS
- SHH (sonic hedgehog): involved in, IDA PMID:7891723

Genes annotated directly: involved in, IEA (5):
- CAPN1 (calpain 1)
- TMPRSS11D (transmembrane protease, serine 11D)
- CAPN7 (calpain 7)
- CASP8 (caspase 8)
- TMPRSS6 (transmembrane serine protease 6)

GO term: self proteolysis
The hydrolysis of proteins into smaller polypeptides and/or amino acids by cleavage of their own peptide bonds.
Identifier: GO:0097264
Synonyms: self-proteolysis
Parent terms: is a proteolysis
Child terms with annotated genes: calcium-dependent self proteolysis (1)
